Organism: Homo sapiens
Source: Enrichr library DepMap WG CRISPR Screens Sanger CellLines 2019
Set type: genes whose CRISPR knockout reduces the fitness of a cancer cell line
Resource: https://depmap.org/

Genes (690):
ACIN1, ACO2, ACOT2, ACTR1A, ACTR3, ACTR8, ADAMTS17, ADAR, ADCK2, ADGRG4, AFF4, AGAP6, AGPAT1, AIFM1, AIRIM, AK2, AK4, AKR1C2, ALDH9A1, ALG13, AMY2A, ANAPC15, ANLN, APRT, ARF6,
ARFRP1, ARID2, ARL4A, ARPC2, ASCC3, ASH2L, ATAD5, ATL2, ATP2B1, ATP5F1B, ATP5F1C, ATP5MF, ATP5PF, ATP5PO, AVPR1A, BAK1, BARD1, BAZ1B, BCAP29, BCAR1, BMF, BMP8B, BORA, BRD7, BRD8,
BRI3, BRI3BP, BTAF1, BTF3, BUD13, C1D, C2orf68, C5orf15, C8orf33, C9orf78, CABCOCO1, CADM4, CAND1, CBLL1, CCAR1, CCDC144NL, CCDC174, CCDC86, CCNB1, CCNC, CCNL1, CD300C, CD3D, CDAN1, CDC25A,
CDCA5, CDIN1, CDIPT, CDK12, CDK6, CELSR2, CENATAC, CENPH, CENPP, CENPQ, CENPT, CEP120, CEP135, CEP152, CEP192, CEP295, CEP350, CEP55, CEP85, CFAP20, CHCHD3, CHD4, CHMP5, CHORDC1, CHTF18,
CHTF8, CIAO2A, CIMAP3, CIT, CITED4, CKAP2L, CLASRP, CLEC18C, CMC1, CMTR1, CNOT9, CNPY2, COP1, COPS3, COQ10B, COX19, COX20, COX6A1, COX6B1, COXFA4, CPAP, CPSF4, CROCC, CSK, CSTF1,
CTC1, CTU1, CTU2, CUL2, CWC25, CWF19L2, CXXC1, CYP4B1, DCLK2, DCLRE1B, DCTN1, DCUN1D1, DDA1, DDTL, DDX1, DDX11, DDX3X, DDX51, DDX55, DET1, DGCR6, DHCR24, DHPS, DHRSX, DHX33,
DICER1, DIDO1, DIS3, DNAAF10, DNAJC9, DOHH, DPAGT1, DPY30, DRD5, DROSHA, DYRK1B, E4F1, EAF1, EAPP, EEF1G, EEF2KMT, EHMT1, EHMT2, EIF1AY, EIF3K, EIF3L, EIF4B, EIF4G1, EIF4G2, ELAVL1,
ELF2, ELK1, ELOA, ELP2, ELP5, ELP6, EMC3, EP400, ERCC6-PGBD3, EXOC1, EXOC2, EXOC5, EXOC7, EXOC8, EXOSC1, EXOSC10, F8A3, FABP5, FAM133B, FAM86C1P, FBXL19, FCGR1A, FERMT2, FMC1-LUC7L2, FNTB,
FOXK1, FRG2C, FTSJ3, FURIN, FXN, FZR1, GABPB1, GATAD1, GEN1, GFER, GLE1, GLTP, GNB1L, GOLT1B, GOT2, GPATCH1, GTF2H4, GTF3C3, H2AB3, H2AC12, H2AC18, H2AC20, H2AC4, H2AZ1, H2BC17,
H2BC18, H2BC21, H2BC5, H3C11, H3C8, HAND2, HAPSTR1, HBS1L, HGS, HMCN1, HMGB3, HMGCLL1, HNRNPA1L2, HNRNPM, HOXD13, HPCAL1, HRK, HSCB, HSP90B1, HSPD1, HSPE1-MOB4, HUS1, HUWE1, HYOU1, ICE2,
IDH3A, IGF1R, IGLON5, IL9R, ILK, IMMT, ING3, INO80B, INS, INTS10, INTS5, IPO7, IRS2, ISL1, ISY1-RAB43, ITGAV, ITGB5, ITM2B, JAM2, KANSL1, KAT2A, KAT5, KAT6A, KAT7, KCNJ3,
KDM1A, KDM2A, KDM5C, KIAA2013, KIF14, KIF20A, KLHL27, KRT8, KRT86, KRTAP10-4, KRTAP12-4, KRTAP19-6, KRTAP4-6, KRTAP4-7, KRTAP5-5, KRTAP5-8, KTI12, LAGE3, LAMB4, LAMTOR1, LANCL3, LCE2B, LDB1, LENG1, LENG8,
LIMS1, LIN54, LLPH, LMNA, LMNB1, LRRC39, LSM10, LTF, LUC7L2, MAD2L1BP, MAGEA12, MAGEA2, MAGED4, MALL, MAP1LC3B, MAST2, MAU2, MCL1, MCMBP, MED1, MED12, MED15, MED16, MED19, MED23,
MED24, MED25, MED26, MED29, MED8, METAP1, METAP2, MIB1, MICOS10, MIOS, MIS18BP1, MLLT3, MMGT1, MMS19, MNAT1, MOB4, MPRIP, MRE11, MRGBP, MRPL28, MRPL37, MRPL45, MRPL46, MRPS5, MS4A7,
MSH2, MST1, MSTO1, MTFMT, MTPAP, MYBL2, MYL12A, MYO1G, MYO1H, MYSM1, NAA25, NAA38, NACA, NBAS, NCDN, NCF1, NCKAP1, NDC1, NDE1, NDOR1, NDUFA11, NDUFA13, NDUFA2, NDUFA5, NDUFA8,
NDUFA9, NDUFAB1, NDUFB10, NDUFB7, NDUFS1, NDUFS5, NDUFV1, NECTIN4, NELFA, NELFE, NFE2L3, NFRKB, NFYA, NFYB, NIPBL, NISCH, NKAPD1, NOC3L, NOC4L, NOLC1, NOP53, NOTCH2NLA, NPHP3, NRAS, NRDC,
NSMCE3, NSRP1, NSUN4, NUMA1, OIP5, OLA1, ORC3, ORC5, OSBP, OSTC, OSTF1, OTUD5, OTUD6B, PA2G4, PAF1, PAG1, PARVB, PAXBP1, PCDHGA1, PCDHGC3, PCM1, PCNT, PCSK9, PDCD2, PDCD5,
PDCL, PELO, PFDN1, PFDN4, PFDN5, PGAM1, PGAP6, PHF12, PIK3C3, PIK3CA, PIK3R4, PKP4, PNISR, PNMA6A, POGZ, POLR1D, POLR2M, POLRMT, POMZP3, POT1, POTEE, POTEG, POU5F1, PPAT, PPIE,
PPIL1, PPP1R14B, PPP1R15B, PPP2R3C, PPP4R2, PPP4R3A, PPRC1, PRAC1, PRCC, PRDM10, PRDX2, PRKRA, PRP4K, PRPF39, PRR12, PSG5, PSMD8, PTBP1, PTK2, PTMS, PTTG2, PUM2, PZP, RAB1A, RAD9A,
RANBP2, RAP1B, RB1CC1, RBM10, RBM12, RBM15, RBM18, RBM33, RBM48, RBSN, REM1, RER1, RERE, REV3L, RFC1, RGPD2, RHBDF1, RHOXF2B, RIC1, RICTOR, RILP, RMI1, RNF103-CHMP3, RNF168, RPAIN,
RPE65, RPL10, RPN1, RPN2, RPS19BP1, RRAGA, RRAGC, RRP36, RSPH9, RTCB, RTEL1, RTRAF, RTTN, SAP130, SART1, SASS6, SCARF1, SEC61B, SELENOH, SFSWAP, SFTA2, SGF29, SH3BP5L, SHOC2, SHQ1,
SINHCAF, SKA3, SKAP2, SKIC2, SKP2, SLC25A38, SLC25A41, SLC25A5, SLC39A10, SMAD6, SMARCA4, SMG7, SMIM3, SNAPIN, SNRNP48, SNRPA, SNRPC, SOD2, SOX30, SPANXA2, SPCS1, SPICE1, SPRR2G, SREK1, SREK1IP1,
SRP14, SRP72, SRPRB, SRSF6, SSX5, STAG1, STAG2, STIL, STT3A, SUCLA2, SUGT1, SUPT4H1, SURF6, SUZ12, TACC3, TADA2B, TAF1D, TAF2, TAF5, TAF6L, TBC1D31, TBCC, TBCE, TBL1XR1, TBP,
TCERG1, TCF4, TCP11X2, TDP2, TEDC1, TELO2, TFB2M, TGFBRAP1, THAP11, THG1L, THRAP3, TIMM22, TIMM23, TIMM29, TMC8, TMEM167A, TMEM258, TPI1, TPRKB, TPSAB1, TRA2B, TRAF2, TRAIP, TRAPPC13, TREM2,
TRIM61, TRIP13, TRMT10C, TRMT6, TSC22D2, TSEN2, TSEN34, TSEN54, TTC4, TTF1, TTF2, TUBA3D, TUBB2B, TUBE1, TUBG2, TXNRD1, TYMS, UBA3, UBA6, UBE2D4, UBE2N, UBE2S, UBE3D, UBQLN4, UBR5,
UQCR11, UQCRC1, UQCRC2, UQCRH, UQCRQ, URM1, USE1, USP32, USP36, USP8, UTP3, UVRAG, VBP1, VEZF1, VEZT, VHL, VPS13D, VPS16, VPS37A, VPS45, VPS52, VPS53, VPS54, VRK1, WAC,
WAPL, WARS2, WDR24, WDR46, WDR55, WDR59, WDR74, WDR83, WNK1, WRAP73, XRCC4, XRN1, YEATS4, YPEL5, YTHDF2, YY1, ZBTB2, ZC3H13, ZC3H18, ZC3H4, ZCRB1, ZFR, ZFX, ZMAT5, ZMYND8,
ZNF143, ZNF212, ZNF217, ZNF236, ZNF320, ZNF431, ZNF486, ZNF574, ZNF593, ZNHIT1, ZNHIT3, ZNHIT6, ZRANB2, ZRSR2, ZW10

Gene list: SK-N-AS
